Organism: Homo sapiens
Source: miEAA, MNDR precursor

microRNAs (544):
hsa-mir-519a-1, hsa-mir-1302-5, hsa-mir-668, hsa-mir-506, hsa-mir-148a, hsa-mir-130a, hsa-mir-521-2, hsa-mir-208a, hsa-mir-339, hsa-mir-1469, hsa-mir-4306, hsa-mir-652, hsa-mir-571, hsa-mir-525, hsa-mir-214, hsa-mir-335, hsa-mir-18b, hsa-mir-2355, hsa-mir-1236, hsa-mir-548b, hsa-mir-517a, hsa-mir-24-1, hsa-mir-451a, hsa-mir-196a-2, hsa-mir-129-1,
hsa-mir-19a, hsa-mir-451b, hsa-mir-516a-2, hsa-mir-30a, hsa-mir-744, hsa-mir-657, hsa-mir-1245b, hsa-mir-1302-8, hsa-mir-3130-2, hsa-mir-215, hsa-mir-130b, hsa-mir-502, hsa-mir-150, hsa-mir-7-3, hsa-mir-18a, hsa-mir-320a, hsa-mir-370, hsa-mir-125a, hsa-mir-1256, hsa-mir-450b, hsa-mir-662, hsa-mir-500a, hsa-mir-564, hsa-mir-135b, hsa-mir-376c,
hsa-mir-922, hsa-mir-655, hsa-mir-650, hsa-mir-138-2, hsa-mir-518c, hsa-mir-488, hsa-mir-376b, hsa-mir-107, hsa-mir-125b-1, hsa-mir-489, hsa-mir-641, hsa-mir-193b, hsa-mir-193a, hsa-mir-1299, hsa-mir-1246, hsa-mir-638, hsa-mir-376a-2, hsa-mir-455, hsa-mir-605, hsa-mir-221, hsa-mir-933, hsa-mir-577, hsa-mir-628, hsa-let-7f-1, hsa-mir-1909,
hsa-mir-29a, hsa-mir-204, hsa-mir-106a, hsa-mir-105-1, hsa-mir-301a, hsa-mir-485, hsa-mir-519b, hsa-mir-200b, hsa-mir-367, hsa-mir-1275, hsa-mir-216a, hsa-mir-625, hsa-mir-23a, hsa-mir-185, hsa-mir-2861, hsa-mir-551a, hsa-mir-550a-2, hsa-mir-144, hsa-mir-223, hsa-mir-575, hsa-mir-518f, hsa-mir-1180, hsa-mir-767, hsa-mir-99a, hsa-mir-146b,
hsa-mir-126, hsa-mir-127, hsa-mir-509-3, hsa-mir-141, hsa-mir-135a-1, hsa-mir-449a, hsa-mir-589, hsa-mir-151b, hsa-mir-182, hsa-mir-138-1, hsa-mir-34a, hsa-mir-516b-2, hsa-mir-411, hsa-mir-1827, hsa-mir-646, hsa-let-7a-3, hsa-mir-199a-2, hsa-mir-518a-2, hsa-mir-340, hsa-mir-3148, hsa-mir-330, hsa-let-7c, hsa-mir-302c, hsa-mir-27b, hsa-mir-155,
hsa-mir-508, hsa-mir-500b, hsa-mir-942, hsa-mir-329-1, hsa-mir-183, hsa-mir-16-1, hsa-mir-510, hsa-let-7a-1, hsa-mir-208b, hsa-mir-345, hsa-let-7e, hsa-mir-9-3, hsa-mir-363, hsa-mir-382, hsa-mir-493, hsa-mir-635, hsa-mir-567, hsa-mir-622, hsa-mir-21, hsa-mir-769, hsa-mir-518a-1, hsa-mir-550a-3, hsa-mir-935, hsa-mir-1285-1, hsa-mir-1202,
hsa-mir-523, hsa-mir-548a-3, hsa-mir-582, hsa-mir-642a, hsa-mir-501, hsa-mir-495, hsa-mir-216b, hsa-mir-92a-1, hsa-mir-9-1, hsa-mir-320c-1, hsa-mir-34b, hsa-mir-490, hsa-mir-600, hsa-mir-3186, hsa-mir-526b, hsa-mir-181c, hsa-mir-190a, hsa-mir-584, hsa-mir-96, hsa-mir-532, hsa-mir-154, hsa-mir-636, hsa-mir-595, hsa-mir-621, hsa-mir-515-2,
hsa-mir-484, hsa-mir-30b, hsa-mir-224, hsa-mir-520h, hsa-mir-599, hsa-mir-1233-2, hsa-mir-492, hsa-mir-29b-2, hsa-mir-147a, hsa-mir-583, hsa-mir-1302-6, hsa-mir-365a, hsa-mir-324, hsa-mir-513a-2, hsa-mir-181a-1, hsa-mir-548d-1, hsa-mir-432, hsa-mir-941-3, hsa-mir-30c-1, hsa-let-7d, hsa-mir-520b, hsa-mir-30c-2, hsa-mir-142, hsa-let-7f-2, hsa-mir-1915,
hsa-mir-1234, hsa-mir-1301, hsa-mir-217, hsa-mir-29b-1, hsa-mir-640, hsa-mir-23b, hsa-mir-124-1, hsa-mir-122, hsa-mir-99b, hsa-mir-10b, hsa-mir-590, hsa-mir-1322, hsa-mir-542, hsa-mir-1287, hsa-mir-654, hsa-mir-103b-1, hsa-mir-487b, hsa-mir-323b, hsa-let-7g, hsa-mir-346, hsa-mir-92b, hsa-mir-526a-2, hsa-let-7i, hsa-mir-128-2, hsa-mir-378i,
hsa-mir-101-1, hsa-mir-31, hsa-mir-504, hsa-mir-422a, hsa-mir-7-1, hsa-mir-369, hsa-mir-611, hsa-mir-516b-1, hsa-mir-3130-1, hsa-mir-514a-1, hsa-mir-342, hsa-mir-301b, hsa-mir-601, hsa-mir-765, hsa-mir-103a-1, hsa-mir-517c, hsa-mir-1286, hsa-mir-491, hsa-mir-1471, hsa-mir-128-1, hsa-mir-199a-1, hsa-mir-409, hsa-mir-371a, hsa-mir-550b-2, hsa-mir-526a-1,
hsa-mir-210, hsa-mir-873, hsa-let-7a-2, hsa-mir-365b, hsa-mir-103a-2, hsa-mir-449c, hsa-mir-505, hsa-mir-212, hsa-mir-624, hsa-mir-514a-3, hsa-mir-614, hsa-mir-93, hsa-mir-331, hsa-mir-658, hsa-mir-181d, hsa-mir-378a, hsa-mir-328, hsa-mir-1290, hsa-mir-9-2, hsa-mir-592, hsa-mir-552, hsa-mir-200a, hsa-mir-3151, hsa-mir-10a, hsa-mir-152,
hsa-mir-758, hsa-mir-302e, hsa-mir-524, hsa-mir-151a, hsa-mir-3163, hsa-mir-186, hsa-mir-192, hsa-mir-1293, hsa-mir-302f, hsa-mir-377, hsa-mir-106b, hsa-mir-1229, hsa-mir-539, hsa-mir-101-2, hsa-mir-30d, hsa-mir-591, hsa-mir-509-1, hsa-mir-557, hsa-mir-378c, hsa-mir-518b, hsa-mir-522, hsa-mir-520a, hsa-mir-378e, hsa-mir-450a-2, hsa-mir-454,
hsa-mir-425, hsa-mir-338, hsa-mir-26b, hsa-mir-25, hsa-mir-143, hsa-mir-32, hsa-mir-384, hsa-mir-3196, hsa-mir-103b-2, hsa-mir-129-2, hsa-mir-630, hsa-mir-1183, hsa-mir-1207, hsa-mir-513c, hsa-mir-7-2, hsa-mir-378f, hsa-mir-627, hsa-mir-514a-2, hsa-mir-944, hsa-mir-671, hsa-mir-302b, hsa-mir-362, hsa-mir-593, hsa-mir-196a-1, hsa-mir-497,
hsa-mir-145, hsa-mir-633, hsa-mir-132, hsa-mir-521-1, hsa-mir-1297, hsa-mir-320e, hsa-mir-760, hsa-mir-299, hsa-mir-661, hsa-mir-26a-1, hsa-mir-452, hsa-mir-26a-2, hsa-mir-498, hsa-mir-2110, hsa-mir-337, hsa-mir-711, hsa-mir-378g, hsa-mir-34c, hsa-mir-424, hsa-mir-659, hsa-mir-27a, hsa-mir-378d-2, hsa-mir-632, hsa-mir-378b, hsa-mir-519c,
hsa-mir-617, hsa-mir-1233-1, hsa-mir-1179, hsa-mir-1296, hsa-mir-648, hsa-mir-205, hsa-mir-660, hsa-mir-200c, hsa-mir-603, hsa-mir-1181, hsa-mir-20a, hsa-mir-561, hsa-mir-569, hsa-mir-1260a, hsa-mir-381, hsa-mir-22, hsa-mir-218-2, hsa-mir-300, hsa-mir-615, hsa-mir-1303, hsa-mir-941-4, hsa-mir-1305, hsa-mir-450a-1, hsa-mir-153-1, hsa-mir-29c,
hsa-mir-518e, hsa-mir-612, hsa-mir-124-2, hsa-mir-548a-1, hsa-mir-1227, hsa-mir-95, hsa-mir-302d, hsa-mir-574, hsa-mir-938, hsa-mir-149, hsa-mir-190b, hsa-mir-512-1, hsa-mir-1271, hsa-mir-1302-3, hsa-mir-136, hsa-mir-487a, hsa-mir-375, hsa-mir-663a, hsa-let-7b, hsa-mir-410, hsa-mir-33a, hsa-mir-297, hsa-mir-187, hsa-mir-135a-2, hsa-mir-1245a,
hsa-mir-92a-2, hsa-mir-520g, hsa-mir-33b, hsa-mir-550b-1, hsa-mir-195, hsa-mir-296, hsa-mir-24-2, hsa-mir-17, hsa-mir-941-1, hsa-mir-885, hsa-mir-431, hsa-mir-548a-2, hsa-mir-199b, hsa-mir-140, hsa-mir-298, hsa-mir-513b, hsa-mir-520e, hsa-mir-598, hsa-mir-1-1, hsa-mir-1302-7, hsa-mir-376a-1, hsa-mir-191, hsa-mir-374a, hsa-mir-202, hsa-mir-423,
hsa-mir-3940, hsa-mir-320d-1, hsa-mir-511, hsa-mir-1224, hsa-mir-134, hsa-mir-616, hsa-mir-197, hsa-mir-194-1, hsa-mir-320c-2, hsa-mir-302a, hsa-mir-520f, hsa-mir-1249, hsa-mir-147b, hsa-mir-133a-1, hsa-mir-146a, hsa-mir-1-2, hsa-mir-1302-1, hsa-mir-4257, hsa-mir-19b-2, hsa-mir-326, hsa-mir-548d-2, hsa-mir-520c, hsa-mir-570, hsa-mir-448, hsa-mir-148b,
hsa-mir-572, hsa-mir-373, hsa-mir-544a, hsa-mir-320b-1, hsa-mir-181a-2, hsa-mir-98, hsa-mir-15b, hsa-mir-499a, hsa-mir-596, hsa-mir-3179-1, hsa-mir-1302-4, hsa-mir-433, hsa-mir-325, hsa-mir-429, hsa-mir-139, hsa-mir-194-2, hsa-mir-602, hsa-mir-3179-2, hsa-mir-494, hsa-mir-3179-3, hsa-mir-222, hsa-mir-516a-1, hsa-mir-1302-2, hsa-mir-1323, hsa-mir-718,
hsa-mir-421, hsa-mir-378h, hsa-mir-218-1, hsa-mir-153-2, hsa-mir-30e, hsa-mir-1231, hsa-mir-1247, hsa-mir-211, hsa-mir-548c, hsa-mir-544b, hsa-mir-329-2, hsa-mir-519a-2, hsa-mir-513a-1, hsa-mir-449b, hsa-mir-196b, hsa-mir-509-2, hsa-mir-708, hsa-mir-323a, hsa-mir-519e, hsa-mir-374b, hsa-mir-642b, hsa-mir-619, hsa-mir-19b-1, hsa-mir-100, hsa-mir-766,
hsa-mir-383, hsa-mir-1258, hsa-mir-629, hsa-mir-124-3, hsa-mir-1273c, hsa-mir-503, hsa-mir-512-2, hsa-mir-181b-2, hsa-mir-1228, hsa-mir-15a, hsa-mir-610, hsa-mir-527, hsa-mir-105-2, hsa-mir-1285-2, hsa-mir-188, hsa-mir-519d, hsa-mir-675, hsa-mir-198, hsa-mir-125b-2, hsa-mir-378d-1, hsa-mir-483, hsa-mir-608, hsa-mir-133b, hsa-mir-874, hsa-mir-320d-2,
hsa-mir-520d, hsa-mir-499b, hsa-mir-545, hsa-mir-1266, hsa-mir-637, hsa-mir-507, hsa-mir-28, hsa-mir-647, hsa-mir-133a-2, hsa-mir-361, hsa-mir-379, hsa-mir-550a-1, hsa-mir-515-1, hsa-mir-372, hsa-mir-181b-1, hsa-mir-320b-2, hsa-mir-663b, hsa-mir-20b, hsa-mir-16-2

microRNA set: Fanconi anemia
